Pinus contorta: curated Gene Ontology annotations
Source: UniProt-GOA
Evidence codes: EXP inferred from experiment; IDA direct assay; ISS sequence or structural similarity

alpha-pinene metabolic process (biological process, GO:0018867)
- TPS-(-)Apin1 ((-)-alpha pinene synthase 1, chloroplastic): involved in, IDA PMID:23679205
- TPS-(-)Bpin1 ((-)-beta-pinene synthase 1, chloroplastic): involved in, IDA PMID:23679205
- TPS-(+)Apin1 ((+)-alpha pinene synthase 1, chloroplastic): involved in, IDA PMID:23679205
- TPS-(-)camp/(+)Apin1 ((-)-camphene synthase, chloroplastic): involved in, IDA PMID:23679205

green leaf volatile biosynthetic process (biological process, GO:0010597)
- TPS-(-)Apin1: involved in, IDA PMID:23679205
- TPS-(-)Bphell1 ((-)-beta-phellandrene synthase 1, chloroplastic): involved in, IDA PMID:23679205
- TPS-(-)Bphell2 ((-)-beta-phellandrene synthase 2, chloroplastic): involved in, IDA PMID:23679205
- TPS-(+)3car1 ((+)-3-carene synthase 1, chloroplastic): involved in, IDA PMID:23679205
- TPS-(-)Bpin1: involved in, IDA PMID:23679205
- TPS-mono1 (Monoterpene synthase like 1, chloroplastic): involved in, IDA PMID:23679205
- TPS-(+)Apin1: involved in, IDA PMID:23679205
- TPS-1,8cin (Alpha terpineol synthase, chloroplastic): involved in, IDA PMID:23679205
- TPS-(-)camp/(+)Apin1: involved in, IDA PMID:23679205

lignin biosynthetic process (biological process, GO:0009809)
- Q9ZT64 (Coniferin beta-glucosidase): involved in, IDA PMID:7724669

terpenoid biosynthetic process (biological process, GO:0016114)
- TPS-(-)Apin1: involved in, IDA PMID:23679205
- TPS-(-)Bphell1: involved in, IDA PMID:23679205
- TPS-(-)Bphell2: involved in, IDA PMID:23679205
- TPS-(+)3car1: involved in, IDA PMID:23679205
- TPS-(-)Bpin1: involved in, IDA PMID:23679205
- TPS-mono1: involved in, IDA PMID:23679205
- TPS-(+)Apin1: involved in, IDA PMID:23679205
- TPS-1,8cin: involved in, IDA PMID:23679205
- TPS-(-)camp/(+)Apin1: involved in, IDA PMID:23679205

1,8-cineole synthase activity (molecular function, GO:0102313)
- TPS-1,8cin: enables, IDA PMID:23679205

ATP hydrolysis activity (molecular function, GO:0016887)
- P24902 (Actin): enables, ISS

abietadiene synthase activity (molecular function, GO:0050554)
- TPS-LAS1 (Bifunctional levopimaradiene synthase, chloroplastic): enables, EXP PMID:23370714
- TPS-LAS2 (Bifunctional levopimaradiene synthase, chloroplastic): enables, EXP PMID:23370714

camphene synthase activity (molecular function, GO:0102703)
- TPS-(-)camp/(+)Apin1: enables, IDA PMID:23679205

coniferin beta-glucosidase activity (molecular function, GO:0047782)
- Q9ZT64: enables, IDA PMID:7724669; enables, EXP PMID:10412914

copalyl diphosphate synthase activity (molecular function, GO:0050559)
- TPS-LAS1: enables, EXP PMID:23370714
- TPS-LAS2: enables, EXP PMID:23370714

identical protein binding (molecular function, GO:0042802)
- Q9ZT64: enables, IDA PMID:7724669

levopimaradiene synthase activity (molecular function, GO:0052678)
- TPS-LAS1: enables, EXP PMID:23370714
- TPS-LAS2: enables, EXP PMID:23370714

methionine adenosyltransferase activity (molecular function, GO:0004478)
- SAMS2 (S-adenosylmethionine synthase 2): enables, ISS
- SAMS1 (S-adenosylmethionine synthase 1): enables, ISS

myrcene synthase activity (molecular function, GO:0050551)
- TPS-1,8cin: enables, IDA PMID:23679205
- TPS-(-)camp/(+)Apin1: enables, IDA PMID:23679205

pinene synthase activity (molecular function, GO:0050550)
- TPS-(-)Apin1: enables, IDA PMID:23679205
- TPS-(-)Bpin1: enables, IDA PMID:23679205
- TPS-(+)Apin1: enables, IDA PMID:23679205
- TPS-(-)camp/(+)Apin1: enables, IDA PMID:23679205

sabinene synthase activity (molecular function, GO:0080015)
- TPS-1,8cin: enables, IDA PMID:23679205

terpene synthase activity (molecular function, GO:0010333)
- TPS-(-)Apin1: enables, IDA PMID:23679205
- TPS-(-)Bphell1: enables, IDA PMID:23679205
- TPS-(-)Bphell2: enables, IDA PMID:23679205
- TPS-(+)3car1: enables, IDA PMID:23679205
- TPS-(-)Bpin1: enables, IDA PMID:23679205
- TPS-mono1: enables, IDA PMID:23679205
- TPS-(+)Apin1: enables, IDA PMID:23679205
- TPS-1,8cin: enables, IDA PMID:23679205
- TPS-(-)camp/(+)Apin1: enables, IDA PMID:23679205

tricyclene synthase activity (molecular function, GO:0102701)
- TPS-(-)camp/(+)Apin1: enables, IDA PMID:23679205
